Phenotype: abnormal juxtaglomerular apparatus morphology
Species: Mus musculus
Database: Mouse Genome Informatics, Mammalian Phenotype annotations of single-gene genotypes
Description: any structural anomaly of the complex of modified smooth muscle cells consisting of juxtaglomerular cells, extraglomerular mesangium lacis cells, the macula densa of the distal convoluted tubule, and granular epithelial peripolar cells; these cells are found in the walls of afferent and efferent glomerular arterioles
Identifier: MP:0002829
Synonyms: juxtaglomerular complex morphology
Parent terms: is a abnormal kidney cortex morphology
Child terms with annotated genes: abnormal macula densa morphology (2); abnormal juxtaglomerular cell morphology (6); abnormal extraglomerular mesangial cell morphology (1)

Genes whose perturbation gives this phenotype (7):
- Agt (angiotensinogen): Agt<tm1Afu>/Agt<tm1Afu> PMID:11606482
- Ren1 (renin 1 structural): Ren1<tm1Afu>/Ren1<tm1Afu> PMID:10617578
- Clcnkb (chloride channel, voltage-sensitive Kb): Clcnkb<tm1.1Doel>/Clcnkb<tm1.1Doel> PMID:27335120
- Umod (uromodulin): Umod<tm1Kuma>/Umod<tm1Kuma> PMID:15522986
- Nr3c2 (nuclear receptor subfamily 3, group C, member 2): Nr3c2<tm1Gsc>/Nr3c2<tm1Gsc> PMID:9689096
- Agtr1a (angiotensin II receptor, type 1a): Agtr1a<tm1Tma>/Agtr1a<tm1Tma> PMID:8878439; Agtr1a<tm2Tma>/Agtr1a<tm2Tma> PMID:8878439
- Bdkrb2 (bradykinin receptor, beta 2): Bdkrb2<tm1Jfh>/Bdkrb2<tm1Jfh> PMID:11015607

Further genes annotated to more specific terms (1):
Wt1
